Disease: inclusion body myositis
Species: Xenopus laevis
Database: Alliance of Genome Resources disease annotations
Description: A myositis that is characterized by late onset of skeletal muscle inflammation, weakness, and atrophy with cytoplasmic granules and vacuoles in the muscle.
Identifier: DOID:3429
Synonyms: Hereditary Inclusion Body Myopathy; HIBM; IBM; inclusion body myositides; sporadic inclusion body myopathy; sporadic inclusion body myositis
Parent terms: is a myositis
Child terms with annotated genes: inclusion body myopathy with Paget disease of bone and frontotemporal dementia (11); GNE myopathy (2); congenital myopathy 6 (1)
Evidence codes: IEA electronic annotation

Associated genes (19):
- tubg1.L (tubulin gamma 1 L homeolog): implicated via orthology, IEA based on TUBG1 (Hsa)
- tubg1.S (tubulin gamma 1 S homeolog): implicated via orthology, IEA based on TUBG1 (Hsa)
- vcp.S (valosin containing protein S homeolog): implicated via orthology, IEA based on VCP (Hsa)
- sod2.S (superoxide dismutase 2 S homeolog): implicated via orthology, IEA based on SOD2 (Hsa)
- myh2.L (myosin, heavy chain 2, skeletal muscle, adult L homeolog): implicated via orthology, IEA based on MYH2 (Hsa)
- csnk1a1.L (casein kinase 1 alpha 1 L homeolog): marker via orthology, IEA based on CSNK1A1 (Hsa)
- clu.L (clusterin L homeolog): implicated via orthology, IEA based on CLU (Hsa)
- sod2.L (superoxide dismutase 2 L homeolog): implicated via orthology, IEA based on SOD2 (Hsa)
- app.L (amyloid beta precursor protein L homeolog): implicated via orthology, IEA based on APP (Hsa)
- cd36.L (CD36 molecule (CD36 blood group) L homeolog): marker via orthology, IEA based on CD36 (Hsa)
- vcp.L (valosin containing protein L homeolog): implicated via orthology, IEA based on VCP (Hsa)
- ccr2.L (chemokine (C-C motif) receptor 2 L homeolog): marker via orthology, IEA based on CCR2 (Hsa)
- fas.S (Fas cell surface death receptor S homeolog): marker via orthology, IEA based on FAS (Hsa)
- csnk1a1.S (casein kinase 1 alpha 1 S homeolog): marker via orthology, IEA based on CSNK1A1 (Hsa)
- dag1.L (dystroglycan 1 L homeolog): implicated via orthology, IEA based on DAG1 (Hsa)
- dag1.S (dystroglycan 1 S homeolog): implicated via orthology, IEA based on DAG1 (Hsa)
- ccr2.S (chemokine (C-C motif) receptor 2 S homeolog): marker via orthology, IEA based on CCR2 (Hsa)
- cd36.S (CD36 molecule (CD36 blood group) S homeolog): marker via orthology, IEA based on CD36 (Hsa)
- app.S (amyloid beta precursor protein S homeolog): implicated via orthology, IEA based on APP (Hsa)

Further genes annotated to more specific terms (11):
anxa11.L, anxa11.S, egf.L, gne.L, gne.S, hnrnpa1.L, hnrnpa1.S, hnrnpa2b1.L, hnrnpa2b1.S, tnf.L, tnf.S
